# negative regulation of T cell mediated immune response to tumor cell

Organism: Mus musculus
Source: Gene Ontology annotations
Aspect: biological process
Evidence codes: IDA direct assay; IEA electronic annotation; IMP mutant phenotype; ISO sequence orthology; ISS sequence or structural similarity

Any process that stops, prevents, or reduces the frequency, rate, or extent of a T cell mediated immune response to tumor cell.

Genes annotated directly (10):
- 4930438A08Rik (RIKEN cDNA 4930438A08 gene): involved in, IEA
- Ahr (aryl-hydrocarbon receptor): involved in, ISS; ISO
- Cd274 (CD274 antigen): acts upstream of or within, ISO | involved in, ISS; IEA; ISO
- Il4i1 (interleukin 4 induced 1): involved in, IDA PMID:21469114; IMP PMID:28405502; IEA; ISO
- Lag3 (lymphocyte-activation gene 3): involved in, IDA PMID:35413245; IDA PMID:40101708; IEA; ISO
- Lao1 (L-amino acid oxidase 1): involved in, IEA
- Mapk3 (mitogen-activated protein kinase 3): acts upstream of or within, ISO | involved in, IEA; ISO
- Pdcd1 (programmed cell death 1): involved in, IEA; ISO
- Ufl1 (UFM1 specific ligase 1): involved in, ISS; IEA; ISO
- Usp5 (ubiquitin specific peptidase 5 (isopeptidase T)): acts upstream of or within, ISO | involved in, ISO

Genes annotated directly: acts upstream of or within, ISO (4):
Fbxo38 Prkaa1 Ywhag Klhl22

Further genes annotated to more specific terms (1):
Muc4

Identifier: GO:0002841
Synonyms: down regulation of T cell mediated immune response to tumor cell; down-regulation of T cell mediated immune response to tumor cell; downregulation of T cell mediated immune response to tumor cell; negative regulation of T cell mediated immune response to tumour cell; negative regulation of T lymphocyte mediated immune response to tumor cell; negative regulation of T-cell mediated immune response to tumor cell
Parent terms: is a negative regulation of T cell mediated immunity; is a negative regulation of immune response to tumor cell; is a regulation of T cell mediated immune response to tumor cell
Regulates: negatively regulates T cell mediated immune response to tumor cell
Child terms with annotated genes: negative regulation of T cell mediated cytotoxicity directed against tumor cell target (1)
